GeneRIF Biological Term Annotations
Organism: Homo sapiens
Source: Harmonizome
Statements describing functions of genes distilled from biomedical publications

## p05
Genes: ACE, AGT, AGTR1, CDA, DCK, MMP9

## vulval
Genes: ARL2, CHEK2, MUC4

## mercuric
Genes: ABCC2, FN1, SLC22A6

## pp71
Genes: DAXX, ICAM1

## chelerythrine
A benzophenanthridine alkaloid isolated from the root of Zanthoxylum simulans, Chelidonium majus L., and other Papaveraceae. (Chemical Entities of Biological Interest Ontology, CHEBI_78373)
Genes: ABCB1, CDC42BPA, CHRM3, PRKCB, PRKCZ

## deoxycholate
Genes: AKT1, COQ2, FAS, HSP90AA1

## fenbendazole
Genes: CYP2C19, CYP2J2

## smr
Genes: GCG, N4BP2

## mir219
Genes: CD164, MAPT, MIR219A1

## demineralization
Genes: COL1A1, DKK1, ESRRB, SOST

## pig11
Genes: TP53, TP53I11

## ozogamicin
Genes: ABCB1, BAK1, BAX, CD33

## depalmitoylation
Genes: LYPLA1, NRAS

## pi31
Genes: FBXO7, PSMF1

## melanotic
Genes: CD34, GNAQ, MYOG, SFPQ, TFE3

## transposase
Genes: CDH1, MYC, SETMAR, THAP9, ZBTB17

## oxidations
Genes: CYP3A4, TTR

## thal
Genes: HBA2, HBB, HBG1, HBG2

## abscess
Genes: CRP, NCF1, NOD2, PSTPIP1, PTX3, TLR4

## drs
Genes: CHN1, DARS1, KCNA2, SRPX

## electroretinogram
Genes: CHM, CNTF, CYP4V2, KCNJ10, OPA1, PMM2

## munc183
Genes: STXBP2, STXBP3

## deoxyhypusine
An L-lysine derivative in which the N(6) of the lysine is substituted with a 4-aminobutyl group. (Chemical Entities of Biological Interest Ontology, CHEBI_50038)
Genes: DHPS, DOHH, EIF5A, EIF5A2

## succinyltransferase
Genes: DLST, OGDH

## s327
Genes: PLK3, RBBP8

## serration
Genes: BRAF, PTGS2

## p78
Genes: CCDC85B, CD4, MCRS1, MED25

## sixtytwo
Genes: BRCA1, BRCA2, CCNE1, FBN1

## stump
Genes: ABCB1, BCL2, CRTC2, IL1B, PLD1, TP53

## mir222221
Genes: KIT, MIR221, MIR222, RUNX1

